deoxyadenosine kinase activity
Dictyostelium discoideum, Gene Ontology annotations

Catalysis of the reaction: 2'-deoxyadenosine + ATP = ADP + dAMP + 2 H+.

Identifier: GO:0004136
Parent terms: is a deoxynucleoside kinase activity
Aspect: molecular function
Evidence codes: IDA direct assay; IEA electronic annotation

Genes annotated directly (1):
- dak (deoxyadenosine kinase): enables, IDA PMID:17448496; IEA
